Organism: Caenorhabditis elegans
Source: Gene Ontology annotations
Aspect: biological process
Evidence codes: IMP mutant phenotype

Genes annotated directly (2):
- moag-4 (Modifier of protein aggregation 4): involved in, IMP PMID:20723760
- svh-1 (Serine protease svh-1): involved in, IMP (has input fbl-1) PMID:25464847

GO term: protein destabilization
Any process that decreases the stability of a protein, making it more vulnerable to degradative processes or aggregation.
Identifier: GO:0031648
Synonyms: negative regulation of protein stability; protein destabilisation
Parent terms: is a regulation of protein stability
